Organism: Mus musculus
Source: Alliance of Genome Resources disease annotations
Evidence codes: IEA electronic annotation

Associated genes (3):
- Mefv (Mediterranean fever): implicated via orthology, IEA based on MEFV (Hsa)
- Mmp2 (matrix metallopeptidase 2): marker via orthology, IEA based on MMP2 (Hsa)
- Mmp9 (matrix metallopeptidase 9): marker via orthology, IEA based on MMP9 (Hsa)

Disease: Sweet syndrome
A skin disease that is characterized by sudden onset of well defined tender plaques or nodules accompanied by fever, arthralgias, ocular inflammation, headaches and, rarely, oral or genital lesions.
Identifier: DOID:0080746
Synonyms: acute febrile neutrophilic dermatosis; AFND; Gomm-Button disease; PAAND; pyrin-associated autoinflammatory disease; SS
Parent terms: is a allergic disease; is a syndrome; is a Erythema
